# LBP-1 (part 3 of 3)

Organism: Homo sapiens
Source: Harmonizome dataset MotifMap Predicted Transcription Factor Targets
Set type: transcription factor
Association: target gene-transcription factor associations predicted using known transcription factor binding site motifs
Measurement: association by computational motif search

Genes, continued:
PLXND1, PM20D2, PMAIP1, PMCH, PMEL, PMFBP1, PML, PMP22, PMPCA, PMS2, PMVK, PNCK, PNISR, PNLDC1, PNLIP, PNMT, PNOC, PNP, PNPLA1, PNPLA5, PNPLA6, PNRC1, PNRC2, POC1A, POC5,
PODN, PODNL1, PODXL, PODXL2, POFUT2, POGK, POGLUT1, POGZ, POLA2, POLD1, POLD2, POLDIP2, POLE, POLG, POLK, POLL, POLM, POLR1A, POLR1C, POLR1E, POLR2A, POLR2J, POLR2J3, POLR2J4, POLR2K,
POLR2M, POLR3B, POLR3E, POLR3F, POLR3G, POLR3H, POM121, POM121C, POMC, POMGNT1, POMT1, POMT2, PON2, PON3, POP5, POPDC1-AS1, POPDC2, POR, POU2F1, POU3F1, POU3F4, POU4F3, POU5F1, POU6F2-AS1, PP2D1,
PPARA, PPARD, PPARGC1B, PPCDC, PPFIA1, PPFIA3, PPFIA4, PPFIBP1, PPFIBP2, PPHLN1, PPIC, PPIE, PPIEL, PPIF, PPIL2, PPIL6, PPIP5K1, PPM1A, PPM1B, PPM1D, PPM1F, PPM1H, PPM1J, PPM1K, PPM1L,
PPM1M, PPME1, PPOX, PPP1CA, PPP1R12B, PPP1R13B, PPP1R13B-DT, PPP1R14A, PPP1R14B, PPP1R14C, PPP1R16A, PPP1R16B, PPP1R1A, PPP1R1B, PPP1R27, PPP1R2C, PPP1R36, PPP1R3C, PPP1R3F, PPP2R1A, PPP2R1B, PPP2R2B, PPP2R2B-IT1, PPP2R2D, PPP2R5B,
PPP2R5D, PPP2R5E, PPP3CA-DT, PPP3CB, PPP3R1, PPP5D1P, PPP6R1, PPP6R2, PPP6R3, PPRC1, PPT2-EGFL8, PPTC7, PPY, PRAMEF12, PRAP1, PRC1, PRCD, PRDM1, PRDM10, PRDM11, PRDM12, PRDM13, PRDM16, PRDM2, PRDM5,
PRDM6, PRDM8, PRDX4, PRDX5, PRDX6, PRELID1, PREX2, PRICKLE1, PRICKLE2-AS1, PRICKLE2-AS2, PRICKLE2-AS3, PRIM2, PRIMA1, PRKAA2, PRKACB, PRKAG1, PRKAG2-AS1, PRKAG3, PRKAR1A, PRKAR1B, PRKCB, PRKCD, PRKCE, PRKCG, PRKCH,
PRKCZ, PRKD3, PRKG1, PRKG1-AS1, PRKRIP1, PRL, PRLH, PRLHR, PRLR, PRM3, PRMT1, PRMT2IP, PRMT3, PRMT7, PRMT8, PRNP, PRNT, PROC, PROCA1, PROCR, PRODH, PROKR1, PROM1, PROM2, PRORP,
PROSER2, PROSER2-AS1, PRPF18, PRPF31, PRPF39, PRPF40B, PRPF6, PRPF8, PRPH, PRPSAP2, PRR12, PRR13, PRR15, PRR16, PRR18, PRR5, PRR5-ARHGAP8, PRR5L, PRR7, PRRC2B, PRRC2C, PRRT1, PRRT3, PRRT4, PRRX2,
PRSS1, PRSS22, PRSS23, PRSS27, PRSS3, PRSS33, PRSS37, PRSS3P2, PRSS40A, PRSS48, PRSS50, PRSS53, PRSS55, PRSS57, PRSS8, PRTFDC1, PRTG, PRUNE1, PRXL2A, PRXL2B, PSAP, PSAT1, PSD, PSD3, PSD4,
PSEN1, PSKH1, PSKH2, PSMA3, PSMA5, PSMA6, PSMA7, PSMB10, PSMB2, PSMB7, PSMC3, PSMD13, PSMD4, PSMD6, PSMD6-AS2, PSME2, PSMG2, PSORS1C1, PSORS1C2, PSORS1C3, PSPH, PSRC1, PSTPIP1, PTBP2, PTCD3,
PTCH1, PTCHD1, PTCRA, PTDSS2, PTER, PTGDR2, PTGDS, PTGER2, PTGES, PTGFRN, PTGIR, PTGS1, PTH1R, PTHLH, PTK2B, PTK6, PTK7, PTMA, PTP4A1, PTP4A3, PTPA, PTPN1, PTPN14, PTPN23, PTPN4,
PTPN5, PTPN6, PTPRA, PTPRE, PTPRF, PTPRG, PTPRG-AS1, PTPRJ, PTPRM, PTPRN, PTPRU, PTPRVP, PTPRZ1, PUDP, PUF60, PUM1, PUM3, PURA, PUS7, PUSL1, PVT1, PWWP2B, PXDC1, PXDN, PXK,
PXN, PXN-AS1, PYCR2, PYGB, PYGL, PYM1, PYROXD1, PYROXD2, PYY, PZP, QPRT, QRICH2, QSOX2, QTGAL, QTRT2, R3HCC1, R3HDM1, R3HDM2, RAB11B, RAB11FIP4, RAB15, RAB18, RAB1B, RAB22A, RAB24,
RAB26, RAB28, RAB2A, RAB31, RAB33A, RAB34, RAB35, RAB36, RAB37, RAB3C, RAB3IL1, RAB41, RAB4A, RAB4B, RAB4B-EGLN2, RAB5B, RAB5IF, RAB6B, RAB7A, RAB8A, RAB9A, RABAC1, RABEP2, RABEPK, RABGAP1,
RABGAP1L, RABGEF1, RABGGTA, RABIF, RACGAP1, RAD21L1, RAD51, RAD51B, RAD54L, RAD54L2, RAD9A, RAF1, RAG1, RAI1, RAI14, RALA, RALB, RALGAPA1, RALGAPA2, RALGPS1, RAMP1, RAMP2, RANBP3, RANBP3L, RAP1GAP,
RAP1GAP2, RAP1GDS1, RAP2C, RAPGEF1, RAPGEF2, RAPGEF3, RAPGEF4, RAPGEF5, RAPGEF6, RAPGEFL1, RAPH1, RARA, RARB, RARRES2, RARS2, RASA1, RASA3, RASA4, RASAL1, RASAL3, RASD1, RASD2, RASGEF1C, RASGRF1, RASGRF2,
RASGRP2, RASGRP3, RASL11B, RASSF1, RASSF4, RASSF5, RASSF7, RBAK, RBBP4, RBBP8, RBBP8NL, RBFOX1, RBFOX2, RBFOX3, RBKS, RBL1, RBM10, RBM12, RBM20, RBM24, RBM26, RBM33, RBM34, RBM38, RBM4,
RBM45, RBM5, RBM8A, RBMS1, RBMS3, RBP1, RBP2, RBPJ, RBPJL, RBPMS, RBPMS2, RBSG2, RC3H2, RCAN1, RCAN3, RCC1L, RCCD1, RCE1, RCL1, RCN1, RCOR3, RDH10, RDH16, RDH5, RDH8,
RDM1, RDX, REC8, RECQL5, REDIC1, REEP3, REEP4, REEP6, REG1B, REG3G, REG4, RELA, RELT, REM1, REM2, RER1, RERE, RESP18, REST, RET, RETN, RETNLB, RETREG2, RETREG3, REXO1,
REXO4, RFC1, RFC3, RFC4, RFESD, RFK, RFLNA, RFTN1, RFX3, RFX4, RFX6, RFX8, RGL1, RGL4, RGP1, RGR, RGS1, RGS10, RGS11, RGS12, RGS14, RGS16, RGS17, RGS2, RGS20,
RGS22, RGS3, RGS5, RGS6, RGS7BP, RGS8, RHBDD1, RHBDD3, RHBDF1, RHBDF2, RHBDL1, RHBDL3, RHBG, RHCG, RHEBL1, RHOA, RHOBTB1, RHOBTB2, RHOBTB3, RHOC, RHOT1, RHOT2, RHOU, RHOV, RHOXF1,
RHOXF2B, RHPN1-AS1, RHPN2, RIC8B, RIDA, RIF1, RIGI, RIIAD1, RILPL2, RIMKLB, RIMOC1, RIMS1, RIMS3, RIN2, RIN3, RIOX2, RIPK3, RIPOR1, RIPOR3, RIPPLY2, RMC1, RMDN2, RMDN2-AS1, RMI1, RMI2,
RMND5B, RNASE10, RNASE13, RNASE2, RNASE2CP, RNASE3, RNASE4, RNASE9, RNASEH2B, RNASEL, RNASET2, RND1, RNF11, RNF112, RNF114, RNF123, RNF126, RNF13, RNF138, RNF139, RNF141, RNF144B, RNF146, RNF151, RNF157-AS1,
RNF166, RNF167, RNF17, RNF175, RNF181, RNF182, RNF183, RNF185, RNF186, RNF187, RNF216-IT1, RNF220, RNF223, RNF24, RNF25, RNF31, RNF34, RNF4, RNF40, RNF41, RNF43, RNF6, RNF7, RNH1, RNPEPL1,
RNU5E-1, RNU6-16P, ROBO1, ROBO3, ROBO4, ROGDI, ROR2, RORC, ROS1, RP1, RP9P, RPA2, RPAP2, RPGRIP1, RPL10, RPL10L, RPL18, RPL19, RPL22, RPL23A, RPL23AP32, RPL23P8, RPL27, RPL29, RPL3,
RPL30, RPL3L, RPL5, RPL6, RPLP1, RPN2, RPRD1B, RPRML, RPS15, RPS26P11, RPS27, RPS4X, RPS5, RPS6KA1, RPS6KB2, RPS6KC1, RPS6KL1, RPS8, RPTOR, RPUSD1, RPUSD3, RRAD, RRAGA, RRAGB, RRAGC,
RRAS, RRBP1, RREB1, RRM2, RRP1, RRP7BP, RRP8, RRP9, RSF1, RSKR, RSPH10B, RSPH10B2, RSPH14, RSPH4A, RSPO3, RSPO4, RSRC2, RSU1, RTEL1-TNFRSF6B, RTKN, RTL10, RTL3, RTL5, RTL9, RTN4,
RTN4IP1, RTN4R, RTP2, RTP3, RTP4, RTTN, RUBCN, RUBCNL, RUFY1, RUFY3, RUFY4, RUNDC1, RUNDC3A, RUNX1, RUNX1T1, RUNX3, RUSC1, RUSF1, RUVBL1, RWDD1, RWDD2A, RWDD3, RXFP3, RXFP4, RXRA,
RXRB, RYR1, RYR2, S100A1, S100A10, S100A13, S100A14, S100A16, S100A2, S100A3, S100A5, S100A6, S100B, S1PR1, SAA1, SAAL1, SACK1E, SACK1F, SACK1H, SACM1L, SACS, SAFB2, SALL1, SALL4, SAMD11,
SAMD12-AS1, SAMD13, SAMD14, SAMD4A, SAMD4B, SAMD5, SAMD7, SAMD8, SAMHD1, SAMM50, SAP18, SAP30L, SARDH, SARM1, SARNP, SARS1, SARS2, SART3, SASH3, SAT1, SATB1, SATB2-AS1, SAXO4, SAXO6, SAYSD1,
SBDSP1, SBF1, SBF2-AS1, SBK1, SBK2, SBNO2, SCAF1, SCAF4, SCAI, SCAMP1, SCAMP2, SCAMP3, SCAMP4, SCAND2P, SCAP, SCAPER, SCARB2, SCARF2, SCARNA15, SCARNA17, SCARNA9L, SCD, SCD5, SCEL, SCFD1,
SCG5, SCGB1A1, SCGB1C1, SCGB1D2, SCGB3A1, SCML2, SCML4, SCN2B, SCN3B, SCN5A, SCN7A, SCN8A, SCNN1A, SCNN1G, SCO2, SCOC, SCP2D1, SCPEP1, SCRIB, SCRN3, SCRT2, SCT, SCTR, SCUBE1, SCYL1,
SCYL2, SDC1, SDC2, SDC3, SDCCAG8, SDE2, SDF2L1, SDHAF2, SDK1, SDS, SEC11A, SEC11C, SEC13, SEC14L1, SEC14L2, SEC14L6, SEC16B, SEC22C, SEC24B-AS1, SEC24D, SEC31A, SEC31B, SEC61A1, SEC61B, SEC62,
SECISBP2, SECISBP2L, SEH1L, SEL1L, SELENBP1, SELENON, SELENOS, SELENOV, SEM1, SEMA3B, SEMA3C, SEMA3F, SEMA3G, SEMA4A, SEMA4B, SEMA4C, SEMA4D, SEMA4G, SEMA6C, SENP3, SENP7, SEPHS1, SEPT5-GP1BB, SEPTIN1, SEPTIN11,
SEPTIN3, SEPTIN4, SEPTIN6, SEPTIN8, SEPTIN9, SERBP1, SERF2, SERGEF, SERINC3, SERINC5, SERPINA1, SERPINA11, SERPINA5, SERPINA6, SERPINB13, SERPINB2, SERPINB6, SERPINB9, SERPIND1, SERPINF1, SERPINF2, SERPING1, SERPINH1, SERPINI1, SERTAD1,
SERTAD3, SERTAD4, SERTAD4BP, SERTM1, SET, SETD1B, SETD2, SETD3, SETD4, SETD5, SETDB2, SEZ6, SEZ6L, SF1, SF3A3, SF3B2, SF3B4, SFI1, SFMBT1, SFRP1, SFRP2, SFRP4, SFRP5, SFTPA1, SFTPB,
SFTPC, SFTPD, SFXN3, SGCA, SGCG, SGIP1, SGK2, SGMS1, SGMS2, SGO2, SGPL1, SGSH, SGSM1, SGSM2, SGSM3, SGTA, SH2B1, SH2B2, SH2B3, SH2D1A, SH2D2A, SH2D3C, SH2D4A, SH2D4B, SH2D6,
SH3BGRL, SH3BP1, SH3BP2, SH3BP4, SH3GL3, SH3GLB1, SH3GLB2, SH3PXD2B, SH3RF1, SH3RF2, SH3RF3-AS1, SHANK1, SHANK2, SHANK3, SHARPIN, SHC1, SHC2, SHC3, SHCBP1, SHF, SHH, SHISA3, SHISA4, SHISA8, SHISA9,
SHISAL2B, SHKBP1, SHMT1, SHMT2, SHPK, SHROOM2, SHROOM3, SHTN1, SIAE, SIDT1, SIDT2, SIGLEC1, SIGLEC15, SIGLEC16, SIGLEC6, SIGLECL1, SIGMAR1, SIL1, SIMC1, SIN3A, SIN3B, SIRAL1, SIRPA, SIRPD, SIRT2,
SIRT3, SIRT6, SIT1, SIVA1, SIX2, SIX3, SIX4, SIX5, SIX6, SKA1, SKAP1, SKIC8, SKINT1L, SKP1P2, SLA, SLA2, SLAIN1, SLAMF7, SLAMF8, SLBP, SLC10A3, SLC10A7, SLC11A1, SLC12A2, SLC12A4,
SLC12A5, SLC12A8, SLC12A9, SLC13A5, SLC14A1, SLC14A2, SLC15A1, SLC15A3, SLC16A10, SLC16A12, SLC16A3, SLC16A5, SLC16A7, SLC17A3, SLC17A8, SLC17A9, SLC18A3, SLC19A1, SLC1A1, SLC1A2, SLC1A7, SLC20A1, SLC22A11, SLC22A13, SLC22A15,
SLC22A17, SLC22A2, SLC22A20P, SLC22A23, SLC22A4, SLC22A6, SLC22A7, SLC23A1, SLC23A2, SLC24A1, SLC24A4, SLC24A5, SLC25A1, SLC25A10, SLC25A11, SLC25A12, SLC25A15, SLC25A18, SLC25A20, SLC25A22, SLC25A25, SLC25A28, SLC25A30, SLC25A34, SLC25A35,
SLC25A37, SLC25A38, SLC25A39, SLC25A4, SLC25A43, SLC25A45, SLC25A47, SLC25A51, SLC25A53, SLC26A3, SLC26A4, SLC26A7, SLC27A5, SLC28A2, SLC28A3, SLC29A1, SLC29A3, SLC29A4, SLC2A1, SLC2A10, SLC2A11, SLC2A4, SLC2A4RG, SLC2A6, SLC2A8,
SLC30A10, SLC30A2, SLC30A5, SLC30A7, SLC30A8, SLC31A1, SLC32A1, SLC33A2, SLC34A1, SLC34A3, SLC35B1, SLC35B4, SLC35C1, SLC35D3, SLC35E1, SLC35E2B, SLC35E4, SLC35F1, SLC35F3, SLC35F6, SLC35G1, SLC35H1, SLC36A1, SLC37A1, SLC37A2,
SLC37A3, SLC38A1, SLC38A10, SLC38A12, SLC38A3, SLC38A6, SLC38A7, SLC38A8, SLC39A10, SLC39A11, SLC39A12, SLC39A13, SLC39A14, SLC39A2, SLC39A8, SLC3A1, SLC3A2, SLC40A1, SLC41A2, SLC41A3, SLC43A1, SLC43A2, SLC43A3, SLC44A2, SLC44A3,
SLC44A4, SLC45A1, SLC45A2, SLC45A4, SLC47A2, SLC48A1, SLC49A3, SLC4A1, SLC4A10, SLC4A2, SLC4A3, SLC4A4, SLC4A8, SLC51A, SLC52A1, SLC52A2, SLC5A1, SLC5A10, SLC5A11, SLC5A3, SLC5A6, SLC5A7, SLC60A1, SLC66A1, SLC66A3,
SLC67A1-AS, SLC68A1, SLC6A1-AS1, SLC6A11, SLC6A13, SLC6A17, SLC6A2, SLC6A5, SLC6A7, SLC6A8, SLC6A9, SLC75A1, SLC7A1, SLC7A10, SLC7A2, SLC7A4, SLC7A6, SLC7A9, SLC9A1, SLC9A2, SLC9A3, SLC9A7, SLC9A8, SLC9A9, SLC9C2,
SLCO2A1, SLCO2B1, SLCO3A1, SLCO4A1, SLEAR, SLED1, SLF1, SLF2, SLFNL1-AS1, SLIRP, SLIT2, SLIT3, SLITRK2, SLITRK5, SLMAP, SLMO2-ATP5E, SLN, SLPI, SLTM, SLURP1, SLX1B-SULT1A4, SLX4, SMAD3, SMAD4, SMAD5-AS1,
SMAD6, SMAP2, SMARCA4, SMARCA5, SMARCAD1, SMARCAL1, SMARCB1, SMARCC2, SMC2, SMCR8, SMG5, SMG7, SMG9, SMIM1, SMIM11, SMIM12, SMIM13, SMIM18, SMIM2-IT1, SMIM20, SMIM21, SMIM3, SMIM35, SMIM43, SMIM45,
SMIM5, SMIM8, SMIM9, SMLR1, SMO, SMOC1, SMOC2, SMOX, SMPD3, SMPDL3A, SMTN, SMTNL2, SMUG1, SMYD5, SNAI1, SNAI3, SNAP23, SNAP25, SNAP29, SNAP91, SNAPC2, SNAPC3, SNAPC5, SNCB, SND1,
SNED1, SNHG10, SNHG12, SNHG14, SNHG17, SNHG32, SNHG7, SNIP1, SNN, SNORA1, SNORA11, SNORA11D, SNORA16A, SNORA17B, SNORA21, SNORA30, SNORA31, SNORA40, SNORA48, SNORA51, SNORA52, SNORA54, SNORA59B, SNORA5B, SNORA62,
SNORA63, SNORA64, SNORA67, SNORA68, SNORA71A, SNORA71B, SNORA71D, SNORA75, SNORC, SNORD103A, SNORD103C, SNORD109B, SNORD112, SNORD113-9, SNORD114-22, SNORD12, SNORD123, SNORD126, SNORD15B, SNORD17, SNORD1B, SNORD23, SNORD27, SNORD35A, SNORD35B,
SNORD36B, SNORD37, SNORD43, SNORD45B, SNORD46, SNORD5, SNORD50B, SNORD56, SNORD60, SNORD61, SNORD62A, SNORD63, SNORD67, SNORD69, SNORD70, SNORD74, SNORD77, SNORD82, SNORD89, SNORD9, SNORD91A, SNORD95, SNPH, SNRNP200, SNRNP70,
SNRPD2, SNRPD3, SNRPE, SNRPN, SNTA1, SNTB2, SNTG1, SNUPN, SNX11, SNX12, SNX17, SNX20, SNX21, SNX22, SNX24, SNX25, SNX27, SNX29, SNX29P2, SNX30, SNX31, SNX32, SNX33, SNX7, SNX8,
SOAT1, SOAT2, SOBP, SOCS1, SOCS2, SOCS3, SOCS5, SOCS7, SOD3, SOHLH1, SOHLH2, SON, SORBS1, SORBS3, SORCS2, SORCS3, SORD, SORL1, SORT1, SOS1, SOWAHA, SOWAHB, SOX10, SOX11, SOX13,
SOX2-OT, SOX30, SOX4, SOX5, SOX6, SOX7, SOX8, SOX9, SP1, SP4, SP5, SP6, SP7, SP9, SPA17, SPACA1, SPACA9, SPACDR, SPAG17, SPAG4, SPAG6, SPAG8, SPATA1, SPATA13, SPATA13-AS1,
SPATA19, SPATA20, SPATA21, SPATA31A6, SPATA31E1, SPATA31H1, SPATA32, SPATA4, SPATA6L, SPATA7, SPATA8, SPATC1L, SPATS1, SPC24, SPCS2, SPDYA, SPECC1, SPEG, SPEM2, SPEN, SPG7, SPHK1, SPHK2, SPIB, SPIN2A,
SPIN2B, SPINK14, SPINK5, SPINK7, SPINT1, SPINT2, SPIRE2, SPMIP3, SPMIP6, SPN, SPNS1, SPNS2, SPO11, SPOCD1, SPOCK2, SPOCK3, SPON1, SPOP, SPOUT1, SPP2, SPPL2B, SPRED1, SPRED2, SPRR4, SPRYD3,
SPSB1, SPSB3, SPSB4, SPTAN1, SPTB, SPTBN1, SPTBN2, SPTBN5, SPTLC3, SQLE, SQOR, SQSTM1, SRARP, SRC, SRCIN1, SRD5A1, SRD5A3, SRD5A3-AS1, SREBF1, SREBF2, SREK1IP1, SRF, SRGAP1, SRGAP2, SRGAP2D,
SRGAP3, SRI, SRL, SRM, SRMS, SRP14, SRP14-DT, SRP9, SRPK3, SRRD, SRRM2, SRRM3, SRSF11, SRSF12, SS18, SSBP3, SSBP4, SSC5D, SSH1, SSH2, SSH3, SSPN, SSPOP, SSR4P1, SSRP1,
SST, SSTR1, SSTR2, SSTR5, SSUH2, SSX2IP, ST13P4, ST14, ST18, ST3GAL1, ST3GAL3, ST3GAL4, ST3GAL5, ST6GAL1, ST6GALNAC1, ST6GALNAC2, ST6GALNAC3, ST6GALNAC5, ST7, ST7L, ST8SIA5, STAB1, STAB2, STAC2, STAC3,
STAG1, STAG3, STAM, STAMBPL1, STAP1, STAP2, STARD3, STARD4-AS1, STARD8, STAT1, STAT2, STAT3, STAT4, STAT5A, STAU2, STC2, STIM1, STIM2, STIMATE, STIMATE-MUSTN1, STING1, STK25, STK26, STK32C, STK33,
STK36, STK40, STMN2, STMN3, STMND1, STMP1, STOML1, STOML3, STON1-GTF2A1L, STOX1, STPG2-AS1, STPG4, STRA13, STRA6, STRADB, STRAP, STRC, STRN4, STS, STT3A, STT3B, STUB1, STUM, STX10, STX18,
STX1A, STX3, STX4, STX5, STXBP2, STXBP5, STXBP5-AS1, STXBP5L, STXBP6, STYXL1, STYXL2, SUDS3, SUFU, SUGP1, SUGP2, SUGT1P4-STRA6LP-CCDC180, SULF1, SULT1A1, SULT1A2, SULT2B1, SUMO3, SUN1, SUN2, SUPT4H1, SUPT5H,
SUPT6H, SURF4, SUSD2, SUSD4, SUV39H1, SVBP, SVEP1, SVIL, SWI5, SWINGN, SWT1, SYCE1, SYCE1L, SYCE2, SYCE3, SYCN, SYCP2, SYCP2L, SYDE1, SYK, SYMPK, SYN1, SYN2, SYN3, SYNC,
SYNE1, SYNE2, SYNE3, SYNGR1, SYNJ2, SYNM, SYNPO, SYNPO2, SYNRG, SYP, SYPL2, SYS1, SYT13, SYT14, SYT15, SYT16, SYT17, SYT3, SYT7, SYT8, SYTL1, SYTL3, SYTL5, SZT2, TAAR2,
TAC1, TAC3, TACC1, TACC2, TACC3, TACO1, TACR1, TACR2, TACR3, TADA2B, TAF1, TAF12, TAF1A, TAF1C, TAF5L, TAF6, TAF6L, TAF7L, TAFA5, TAFAZZIN, TAGLN, TAGLN2, TAGLN3, TAL1, TAMALIN,
TAMM41, TANC1, TANGO2, TAOK1, TAOK2, TAP1, TAP2, TAPT1-AS1, TARBP2, TARM1, TARP, TARS2, TAS1R2, TAS1R3, TAS2R4, TAS2R60, TASL, TASOR2, TASP1, TAX1BP1, TAX1BP3, TBATA, TBC1D1, TBC1D10A, TBC1D10B,
TBC1D10C, TBC1D13, TBC1D14, TBC1D15, TBC1D16, TBC1D17, TBC1D2, TBC1D22A, TBC1D22B, TBC1D23, TBC1D24, TBC1D2B, TBC1D5, TBC1D7, TBC1D9B, TBCC, TBCD, TBCEL, TBKBP1, TBL1X, TBL3, TBR1, TBX1, TBX20, TBX22,
TBX4, TBX5-AS1, TBX6, TBXAS1, TCAF2, TCAP, TCEA2, TCEAL1, TCEAL3, TCEAL4, TCEANC, TCERG1L, TCF12, TCF20, TCF21, TCF24, TCF4, TCF7, TCF7L1, TCF7L2, TCFL5, TCIRG1, TCL1A, TCL1B, TCL6,
TCP1, TCP10L3, TCP11, TCP11L2, TCTN3, TDG, TDH, TDO2, TDP1, TDRD7, TDRKH, TEAD1, TEAD2, TECPR1, TECR, TECTA, TEDC1, TEDC2, TEF, TEK, TEKTIP1, TENM2, TENM4, TENT5A, TENT5B,
TENT5C, TEP1, TERB2, TERF2, TERT, TES, TESMIN, TET3, TEX12, TEX26, TEX26-AS1, TEX264, TEX55, TFAP2C, TFAP2E, TFB1M, TFE3, TFEB, TFF3, TFG, TFPI, TFR2, TG, TGFB1I1, TGFB3,
TGFBR1, TGFBR2, TGFBR3L, TGIF1, TGIF2, TGIF2-RAB5IF, TGM1, TGM2, TGM3, TGM7, TH, THADA, THAP11, THAP7, THAP7-AS1, THBS1, THBS2, THBS3, THBS4, THEM5, THEM6, THNSL1, THOC1, THOC3, THOC5,
THOP1, THRA, THRAP3, THRB, THSD4, THSD7B, THTPA, THUMPD3, THY1, TIA1, TIAM1, TIAM2, TIE1, TIFAB, TIGD2, TIGD3, TIGD5, TIGIT, TIMD4, TIMELESS, TIMM10B, TIMM13, TIMM17B, TIMM44, TIMM9,
TIMP3, TINCR, TIPE1, TIPE3, TIRAP, TJAP1, TJP2, TJP3, TKFC, TKT, TKTL2, TLCD4-RWDD3, TLDC2, TLE1, TLE2, TLK1, TLK2, TLL2, TLN1, TLN2, TLR2, TLR4, TLR7, TLR9, TLX1NB,
TLX3, TM2D1, TM2D3, TM4SF19, TM4SF4, TM4SF5, TM6SF1, TM6SF2, TM9SF1, TM9SF2, TM9SF3, TMC3, TMC5, TMC6, TMC8, TMCC2, TMCO4, TMCO6, TMED1, TMED2, TMED3, TMED8, TMED9, TMEM100, TMEM105,
TMEM106C, TMEM108, TMEM109, TMEM11, TMEM115, TMEM117, TMEM119, TMEM120A, TMEM126B, TMEM127, TMEM129, TMEM130, TMEM131L, TMEM132A, TMEM132C, TMEM132E, TMEM134, TMEM140, TMEM143, TMEM147, TMEM14A, TMEM14B, TMEM150B, TMEM158, TMEM161B-DT,
TMEM163, TMEM169, TMEM170B, TMEM171, TMEM179, TMEM181, TMEM182, TMEM184B, TMEM185A, TMEM185B, TMEM191A, TMEM191C, TMEM198, TMEM200B, TMEM200C, TMEM201, TMEM207, TMEM212, TMEM214, TMEM215, TMEM216, TMEM217, TMEM219, TMEM230, TMEM232,
TMEM233, TMEM234, TMEM235, TMEM239, TMEM240, TMEM255A, TMEM26, TMEM266, TMEM268, TMEM278, TMEM31, TMEM35A, TMEM35B, TMEM37, TMEM38A, TMEM39B, TMEM41A, TMEM44, TMEM44-AS1, TMEM45A, TMEM45B, TMEM50B, TMEM51, TMEM51-AS1, TMEM54,
TMEM59L, TMEM63B, TMEM63C, TMEM74, TMEM74B, TMEM79, TMEM82, TMEM86A, TMEM9, TMEM92, TMEM94, TMEM95, TMEM97, TMEM9B-AS1, TMIE, TMIGD2, TMOD1, TMPRSS11A, TMPRSS13, TMPRSS15, TMPRSS3, TMPRSS4, TMPRSS5, TMPRSS6, TMSB4X,
TMT1A, TMTC1, TMTC2, TMX3, TNC, TNFAIP1, TNFAIP2, TNFAIP3, TNFRSF13C, TNFRSF18, TNFRSF19, TNFRSF1A, TNFRSF1B, TNFRSF25, TNFRSF4, TNFRSF8, TNFRSF9, TNFSF10, TNFSF12, TNFSF12-TNFSF13, TNFSF13B, TNFSF18, TNIK, TNIP1, TNIP2,
TNIP3, TNK1, TNK2, TNKS, TNMD, TNN, TNNC1, TNNI2, TNNT1, TNNT2, TNNT3, TNP2, TNPO1, TNRC18P1, TNRC6B, TNS1, TNS2, TNS3, TNXB, TOB1, TOB1-AS1, TOGARAM1, TOGARAM2, TOLLIP-DT, TOM1L1,
TOM1L2, TOMM20, TOMM40L, TOMM5, TOP1, TOP1P2, TOP2A, TOP2B, TOP3B, TOP6BL, TOPAZ1, TOR1A, TOR1AIP1, TOR2A, TOR4A, TOX2, TOX4, TP53, TP53AIP1, TP53BP1, TP53BP2, TP53I13, TP53INP2, TP53RK, TP53TG5,
TP63, TP73, TPBG, TPCN1, TPCN2, TPD52L2, TPGS1, TPGS2, TPH1, TPM1, TPM2, TPM4, TPO, TPP1, TPPP2, TPPP3, TPRA1, TPRN, TPSG1, TPST1, TPST2, TPT1, TPTE2P5, TRA, TRABD2A,
TRAC, TRAF2, TRAF3IP2, TRAF3IP2-AS1, TRAF3IP3, TRAF4, TRAF5, TRAIP, TRAK1, TRAM2, TRAPPC10, TRAPPC11, TRAPPC13, TRAPPC2, TRAPPC5, TRAPPC6A, TRARG1, TRAV20, TRDC, TRDMT1, TRDN, TREH, TREM2, TREML2, TREX2,
TRGC2, TRHDE, TRHDE-AS1, TRHR, TRIB1, TRIB2, TRIB3, TRIM16L, TRIM2, TRIM26, TRIM31, TRIM32, TRIM36, TRIM41, TRIM46, TRIM50, TRIM52, TRIM54, TRIM56, TRIM58, TRIM6, TRIM62, TRIM63, TRIM64B, TRIM66,
TRIM67, TRIM68, TRIM69, TRIM71, TRIM73, TRIM8, TRIML1, TRIML2, TRIO, TRIOBP, TRIP10, TRIP11, TRIP6, TRMT1, TRMT10C, TRMT13, TRMT44, TRMT61A, TRMT9B, TRNAU1AP, TRPC1, TRPC4, TRPC4AP, TRPC6, TRPM1,
TRPM2, TRPM3, TRPM8, TRPS1, TRPV3, TRPV5, TRPV6, TRRAP, TRUB2, TSBP1, TSC1, TSC2, TSC22D1, TSC22D3, TSC22D4, TSEN15, TSEN2, TSEN54, TSG1, TSGA10IP, TSHB, TSHZ1, TSLIG2, TSLP, TSNARE1,
TSPAN1, TSPAN12, TSPAN13, TSPAN16, TSPAN18, TSPAN32, TSPAN33, TSPAN4, TSPAN8, TSPAN9, TSPO2, TSPOAP1, TSPOAP1-AS1, TSPYL5, TSR3, TSSC4, TST, TTBK1, TTC12, TTC16, TTC17, TTC21A, TTC21B, TTC24, TTC28-AS1,
TTC3, TTC39A, TTC39C, TTC41P, TTC7A, TTC8, TTC9, TTC9B, TTC9C, TTF2, TTK, TTLL10, TTLL11, TTLL3, TTLL4, TTLL5, TTLL9, TTN, TTPA, TTPAL, TTYH1, TTYH2, TTYH3, TUB, TUBA1C,
TUBA4B, TUBA8, TUBB, TUBB2A, TUBB2B, TUBB3, TUBB4B, TUBG2, TUBGCP4, TUBGCP6, TUFT1, TUG1, TULP1, TULP4, TUSC2, TUT1, TUT4, TUT7, TVP23C-CDRT4, TWIST2, TXLNB, TXN2, TXNDC12, TXNDC5, TXNDC8,
TXNRD1, TXNRD2, TYK2, TYMP, TYMS, TYW1, TZMP1, U2AF2, UAP1L1, UBA1, UBA2, UBA7, UBAC2, UBALD1, UBALD2, UBAP1L, UBAP2, UBE2B, UBE2C, UBE2E1, UBE2F, UBE2H, UBE2J2, UBE2K, UBE2L6,
UBE2M, UBE2N, UBE2O, UBE2QL1, UBE2S, UBE3A, UBE3B, UBL3, UBL4A, UBL5, UBL7, UBOX5-AS1, UBQLNL, UBR2, UBR4, UBR7, UBTD1, UBXN10, UBXN11, UBXN2A, UBXN4, UCK1, UCMA, UCN, UCN2,
UCP2, UFD1, UFL1, UFM1, UGCG, UGGT1, UGP2, UGT1A3, UGT1A4, UGT1A5, UGT1A7, UGT1A9, UGT8, UHRF1, UHRF2, UIMC1, ULBP3, ULK2, ULK3, ULK4, UMOD, UMODL1, UNC119, UNC119B, UNC13B,
UNC13D, UNC45A, UNC50, UNC5A, UNC5C, UNC5D, UNC80, UNC93B1, UNK, UNKL, UNQ6494, UOX, UPB1, UPF1, UPK1A-AS1, UPP1, UQCC4, UQCR10, UQCRC1, URB1, URB2, URI1, UROC1, UROD, UROS,
USB1, USE1, USF2, USH2A, USHBP1, USO1, USP11, USP13, USP20, USP21, USP25, USP26, USP27X, USP28, USP3, USP3-AS1, USP30, USP35, USP36, USP4, USP40, USP43, USP48, USP49, USP5,
USP51, USP53, USP54, USP7, USP9X, USPL1, UTP14A, UTP14C, UTP18, UTP20, UTP25, UTP6, UXS1, VAC14, VAMP1, VAMP3, VAMP4, VAMP5, VAMP8, VAPB, VARS1, VARS2, VASH1, VASN, VASP,
VAT1L, VAV2, VAX1, VAX2, VCAN, VCF1, VCL, VEGFA, VEGFB, VEGFC, VGLL2, VGLL4, VIL1, VILL, VIPR1, VIPR2, VIS1, VKORC1, VLDLR, VMA21, VMA22, VMO1, VPREB3, VPS13B, VPS13D,
VPS16, VPS26A, VPS28, VPS33A, VPS33B, VPS35L, VPS37C, VPS4B, VPS51, VPS52, VPS53, VPS72, VPS8, VPS9D1, VRK2, VRK3, VRTN, VSIG2, VSIG8, VSIR, VSNL1, VSTM1, VSTM2B, VSTM2L, VSTM5,
VSX1, VTA1, VTRNA2-1, VWA3A, VWA3B, VWA5A, VWA5B1, VWA5B2, VWC2, VWC2L-IT1, VWF, VXN, WARS1, WARS2, WASF2, WASH2P, WASHC2C, WASHC4, WASL, WBP1, WBP11, WBP1L, WBP2, WDFY2, WDFY3,
WDFY3-AS2, WDFY4, WDPCP, WDR1, WDR19, WDR24, WDR26, WDR27, WDR31, WDR35, WDR36, WDR37, WDR38, WDR45, WDR45B, WDR49, WDR5, WDR53, WDR55, WDR5B, WDR6, WDR64, WDR72, WDR73, WDR74,
WDR76, WDR81, WDR83OS, WDR86-AS1, WDR89, WDR90, WDR97, WDTC1, WEE2, WFDC5, WFIKKN1, WFIKKN2, WFS1, WHAMM, WHR1, WHRN, WIF1, WIPF2, WIPF3, WLS, WNK2, WNK4, WNT10A, WNT11, WNT16,
WNT2, WNT2B, WNT3A, WNT5B, WNT6, WNT7B, WNT9A, WRAP53, WRAP73, WRN, WRNIP1, WSB2, WSCD1, WSCD2, WT1-AS, WTIP, WWC1, WWC2, WWC3, WWOX, WWP2, WWTR1-AS1, XAB2, XAF1, XDH,
XK, XKR4, XKR5, XKR7, XPC, XPNPEP1, XPNPEP2, XPO6, XPO7, XPR1, XRCC1, XRCC3, XRCC5, XRCC6P5, XRN2, XRRA1, XXYLT1, XXYLT1-AS2, XYLB, XYLT2, YAP1, YARS1, YBX2, YDJC, YIF1A,
YIF1B, YIPF3, YIPF7, YJEFN3, YKT6, YME1L1, YPEL2, YPEL5, YTHDF2, YTHDF3, ZACN, ZAN, ZAP70, ZBED4, ZBED5-AS1, ZBP1, ZBTB1, ZBTB16, ZBTB17, ZBTB18, ZBTB20, ZBTB22, ZBTB32, ZBTB33, ZBTB34,
ZBTB35, ZBTB38, ZBTB39, ZBTB41, ZBTB43, ZBTB44, ZBTB46, ZBTB47, ZBTB48, ZBTB49, ZBTB7B, ZBTB7C, ZC2HC1A, ZC3H11A, ZC3H11D, ZC3H12A, ZC3H12C, ZC3H12D, ZC3H13, ZC3H14, ZC3H18, ZC3H7A, ZC3H8, ZCCHC12, ZCCHC2,
ZCCHC24, ZCCHC4, ZCCHC7, ZCWPW2, ZDHHC13, ZDHHC14, ZDHHC17, ZDHHC18, ZDHHC19, ZDHHC20, ZDHHC8, ZEB1, ZEB1-AS1, ZER1, ZFAND6, ZFAT-AS1, ZFHX2, ZFHX4, ZFP2, ZFP3, ZFP36, ZFP36L2, ZFP64, ZFP69, ZFP91,
ZFP91-CNTF, ZFPM1, ZFPM2, ZFTRAF1, ZFX, ZFYVE1, ZFYVE16, ZFYVE19, ZFYVE26, ZFYVE27, ZFYVE28, ZFYVE9, ZG16B, ZGPAT, ZHX2, ZHX3, ZIC1, ZIC3, ZKSCAN1, ZKSCAN8, ZKSCAN8P1, ZMAT2, ZMAT5, ZMIZ1, ZMIZ1-AS1,
ZMIZ2, ZMYM2, ZMYM4, ZMYM6, ZMYND10, ZMYND15, ZNF106, ZNF114, ZNF140, ZNF148, ZNF169, ZNF18, ZNF185, ZNF197, ZNF2, ZNF202, ZNF205, ZNF212, ZNF213, ZNF215, ZNF22-AS1, ZNF226, ZNF232, ZNF236, ZNF250,
ZNF26, ZNF263, ZNF275, ZNF276, ZNF277, ZNF286A, ZNF292, ZNF296, ZNF319, ZNF32-AS2, ZNF324, ZNF324B, ZNF326, ZNF335, ZNF341, ZNF345, ZNF346, ZNF35, ZNF354B, ZNF354C, ZNF362, ZNF367, ZNF383, ZNF385A, ZNF385C,
ZNF385D, ZNF391, ZNF396, ZNF407, ZNF41, ZNF410, ZNF419, ZNF423, ZNF436-AS1, ZNF438, ZNF449, ZNF451, ZNF454, ZNF462, ZNF467, ZNF469, ZNF470, ZNF473, ZNF48, ZNF503, ZNF503-AS1, ZNF507, ZNF524, ZNF536, ZNF540,
ZNF546, ZNF567, ZNF568, ZNF574, ZNF580, ZNF582, ZNF592, ZNF593, ZNF596, ZNF608, ZNF609, ZNF639, ZNF646, ZNF655, ZNF664, ZNF672, ZNF687, ZNF689, ZNF691, ZNF697, ZNF7, ZNF703, ZNF710, ZNF740, ZNF75A,
ZNF774, ZNF775, ZNF777, ZNF804B, ZNF821, ZNF853, ZNHIT2, ZNHIT3, ZNRF2, ZNRF3, ZNRF3-AS1, ZNRF4, ZP1, ZP3, ZRANB1, ZRANB3, ZSCAN10, ZSCAN16, ZSCAN2, ZSCAN20, ZSCAN21, ZSCAN25, ZSCAN26, ZSWIM3, ZSWIM4,
ZSWIM6, ZSWIM9, ZUP1, ZWINT, ZXDC, ZYG11B, ZYX, ZZEF1
